Regulon: SDG37 binding targets
Species: Arabidopsis thaliana
Database: Plant Cistrome DAP-seq (O'Malley et al. 2016)
Family: ND
Product: SET domain group 37
GEO sample: GSM1925609
Assay: DAP-seq on native, methylated leaf genomic DNA
Peaks: 310
Target rule: peak summit from 1,000 bp upstream to 200 bp downstream of the gene start

Genes with a peak near their start (54):
APD4, ARAD1, AT1G03935, AT1G04290, AT1G32600, AT1G35880, AT1G44990, AT1G61920, AT1G64405, AT1G76700, AT1G78172, AT2G01010, AT2G01020, AT2G01021, AT2G01023, AT2G07687, AT2G08986, AT2G39000, AT2G41840, AT2G45290, AT2G46810, AT2G47050, AT3G18530, AT3G41761, AT3G41762,
AT3G41979, AT3G51730, AT4G01533, AT4G01535, AT4G14100, AT4G30910, AT4G35130, AT5G05910, AT5G10340, AT5G23330, AT5G26990, AT5G35320, AT5G42060, AT5G60240, AT5G63740, ckl4, EXPA21, FEZ, LSU3, MAPKKK13, MEE48, MIR164b, PECT1, RECA2, STE14A,
SUVH7, VHA-C3, WOX10, XSP1
